Set: Tubulointerstitial nephritis and uveitis
Species: Homo sapiens
Database: Enrichr library Rare Diseases AutoRIF Gene Lists
Set type: genes associated with a disease
Resource: https://amp.pharm.mssm.edu/geneshot/

Genes (34):
- CD4 (CD4 molecule)
- NMS (neuromedin S)
- HLA-DQB1 (major histocompatibility complex, class II, DQ beta 1)
- HP (haptoglobin)
- PTS (6-pyruvoyltetrahydropterin synthase)
- BCR (BCR activator of RhoGEF and GTPase)
- FOXP3 (forkhead box P3)
- MICA (MHC class I polypeptide-related sequence A)
- CRP (C-reactive protein)
- HLA-DRB1 (major histocompatibility complex, class II, DR beta 1)
- KL (klotho)
- DLST (dihydrolipoamide S-succinyltransferase)
- VEGFA (vascular endothelial growth factor A)
- C3 (complement C3)
- HLA-DQA1 (major histocompatibility complex, class II, DQ alpha 1)
- HLA-DRA (major histocompatibility complex, class II, DR alpha)
- NOD1 (nucleotide binding oligomerization domain containing 1)
- HLA-A (major histocompatibility complex, class I, A)
- APCS (amyloid P component, serum)
- NOD2 (nucleotide binding oligomerization domain containing 2)
- HLA-DRB3 (major histocompatibility complex, class II, DR beta 3)
- EGFR (epidermal growth factor receptor)
- POLE (DNA polymerase epsilon, catalytic subunit)
- DAO (D-amino acid oxidase)
- TG (thyroglobulin)
- REN (renin)
- TNF (tumor necrosis factor)
- DR1 (down-regulator of transcription 1)
- TINAG (tubulointerstitial nephritis antigen)
- CIC (capicua transcriptional repressor)
- TGFB1 (transforming growth factor beta 1)
- MUC1 (mucin 1, cell surface associated)
- CD34 (CD34 molecule)
- SDC4 (syndecan 4)
